# TOB1 (transducer of ERBB2, 1)

Organism: Homo sapiens
Source: TFLink, small- and large-scale evidence

Targets (1):
IL2
